Set: KEGG_GLYCOSAMINOGLYCAN_BIOSYNTHESIS_CHONDROITIN_SULFATE
Species: Homo sapiens
Database: MSigDB 2026.2.Hs, KEGG legacy pathways
Description: Glycosaminoglycan biosynthesis - chondroitin sulfate. Glycosaminoglycans (GAGs) are linear polysaccharide chains consisting of repeating disaccharide units and form proteglycans by covalently attaching to their core proteins. Chondroitin sulfate (CS) is a glycosaminoglycan with the disaccharide unit GalNAc(b1-4)GlcA(b1-3), modified with ester-linked sulfate at certain positions. Dermatan sulfate (DS) is a modified form of CS, in which a portion of D-glucuronate residues is epimerized to L-iduronates. CS and DS are linked to serine residues in core proteins via a linkage tetrasaccharide formed by the transfer of xylose and three more residues. The assembly process of CS is initiated by the transfer of N-acetylgalactosamine to the linkage tetrasaccharide. The polymerization step is catalyzed by bifunctional enzymes (chondroitin synthases) that have both b13 glucuronosyltransferase and b14 N-acetylgalactosaminyltransferase activities. Chondroitin polymerization also requires the action of the chondroitin polymerizing factor. Sulfation of chondroitin in vertebrates is a complex process, with multiple sulfotransferases involved in 4-O sulfation and 6-O sulfation of N-acetylgalactosamine residues. Additional enzymes exist for epimerization of glucuronic acid to iduronic acid in DS, sulfation at the C-2 position of the uronic acids, and other patterns of sulfation found in unusual species of chondroitin.
Exact source: hsa00532

Members (22):
- CSGALNACT1 (chondroitin sulfate N-acetylgalactosaminyltransferase 1)
- CHPF2 (chondroitin polymerizing factor 2)
- DSE (dermatan sulfate epimerase)
- CHSY3 (chondroitin sulfate synthase 3)
- XYLT1 (xylosyltransferase 1)
- CSGALNACT2 (chondroitin sulfate N-acetylgalactosaminyltransferase 2)
- B3GALT6 (beta-1,3-galactosyltransferase 6)
- CHST3 (carbohydrate sulfotransferase 3)
- CHST13 (carbohydrate sulfotransferase 13)
- CHST7 (carbohydrate sulfotransferase 7)
- CHST11 (carbohydrate sulfotransferase 11)
- UST (uronyl 2-sulfotransferase)
- CHPF (chondroitin polymerizing factor)
- B3GAT2 (beta-1,3-glucuronyltransferase 2)
- CHST15 (carbohydrate sulfotransferase 15)
- CHST14 (carbohydrate sulfotransferase 14)
- XYLT2 (xylosyltransferase 2)
- B4GALT7 (beta-1,4-galactosyltransferase 7)
- CHSY1 (chondroitin sulfate synthase 1)
- B3GAT1 (beta-1,3-glucuronyltransferase 1)
- B3GAT3 (beta-1,3-glucuronyltransferase 3)
- CHST12 (carbohydrate sulfotransferase 12)
